Organism: Homo sapiens
Source: Enrichr library Rare Diseases AutoRIF ARCHS4 Predictions
Set type: genes associated with a disease
Resource: https://amp.pharm.mssm.edu/geneshot/

Genes (200):
EXOC7 TMEM63B MTCL2 POFUT2 MAPK8IP3 BTBD2 CHPF2 DYNC1H1 HCFC1 SEPTIN9 AKT1 ZSWIM8 DVL1 SNRNP70 RRBP1 TLE5 DVL3 USP5 CTIF CDK16 PCNX3 TAOK2 SKI MTSS2 MTA1
HNRNPUL2 DNAJC5 ERF PPP6R1 CHPF MYH9 TBC1D9B FAM168B BCL9L RUSF1 GANAB SLC12A4 FLNA KDM5C CPSF7 PIEZO1 ZNF865 TRAF7 ANAPC2 SUPT6H TRIM28 UBR4 MAP4 SLC39A7 ACTN4
PTMS PPP6R2 DCAF15 ZC3H7B USP19 PPP1R12C ATP2A2 GNB1 MPRIP SELENON EIF4G1 ABL1 NACC1 NELFB SF1 NEURL4 CLUH PI4KA INPPL1 CEP170B GBF1 LZTS2 GRINA DAB2IP DAG1
REXO1 SREBF2 ARHGEF17 BLTP2 CCAR2 PKD1P1 PLXNA1 POLR2A PTBP1 ZDHHC5 UPF1 GNB2 CARM1 NOP9 ISY1-RAB43 CIC CNOT12 PTPA SENP3 ATXN2L MGAT4B SUPT5H BAG6 SLC4A2 PRKCSH
HTT SEC16A U2AF2 ACIN1 ANKRD52 GSK3A PLCG1 SEC61A1 SBF1 SRCAP NOMO1 CAPNS1 TRIO ATRN TMEM184B SMG5 SDF4 MLLT1 HIRA MAZ ACAP3 KIF1C GPR107 UBA1 FKBP10
MYO1C ZMIZ2 RAI1 PRPF19 PTPN23 HDLBP TMEM259 MINK1 ARHGEF11 NUMA1 PLXNB2 SRRM2 SYNGAP1 KLC2 ARHGAP35 CNOT3 RAB35 PBX2 LAMB2 PRRC2A SYMPK SIN3B FBXL19 CLPTM1 CMTR1
HUWE1 GTF3C1 INF2 STRN4 KHSRP ADD1 PHRF1 ATN1 APP PIP5K1C SCRIB PLEKHM2 CSNK1G2 MOGS TIMP2 PRR12 TNPO2 AP3D1 SCAF1 DCTN1 ATXN7L3 NFE2L1 CENPB GCN1 ARFGAP1
CD81 RP11-958N24.1 BCAR1 FBRS EEF2 CDC42BPB MEGF8 PRPF8 PRRC2B TTYH3 NUCB1 DNM2 SPTAN1 NDST1 INTS1 POM121 NCOR2 TRRAP SZRD1 HNRNPL CHD3 RAD23B HNRNPUL1 LRP1 LENG8

Gene list: Albright like syndrome
